Organism: Homo sapiens
Source: Harmonizome dataset DisGeNET Gene-Disease Associations
Set type: disease
Association: gene-disease associations curated from genetic association studies
Measurement: genetic association by data aggregation from genome-wide association and other genetic association studies

Genes (180):
ABCB1, ACE, ACHE, ADCY2, ADD3, ADIPOQ, ADRB2, AGMAT, AGRP, AKR1C3, AKR1C4, ANK3, ANKK1, ATF7IP, ATP1A3, BDNF, BFAR, BHLHE40, BICC1, BMAL1, BPI, CACNA1C, CACNA1D, CALCA, CAMK2A,
CAMKK2, CCK, CCL2, CD28, CD2AP, CD47, CDS1, CEACAM5, CLOCK, COMT, CPLX1, CPLX2, CRP, CYP19A1, CYP2D6, DAOA, DISC1, DIXDC1, DLX4, DNAH8, DRD1, DRD5, DTNBP1, EGF, EIF4EBP1,
FADS2, FGF21, FGF9, FSTL5, FXR1, GAD1, GAD2, GATA3, GDNF, GRIA1, GRIK2, GRIN2A, GRK3, GRM2, GRN, GSK3A, GSK3B, H1-0, HDAC5, HINT1, HSD3B2, HSPA4, HTR2A, IFNG, IGF1,
IGFBP2, IGFBP3, IL1RN, IL6, INS, ITIH1, JAG1, KL, KMO, LMAN2L, LXN, MAOA, ME2, MMP2, MMP9, MOCOS, MRPS33, MTHFR, MTOR, NCAN, NDUFV2, NFIX, NGF, NOS1, NOS2,
NOTCH1, NR1D1, NR1H4, NR3C1, NR3C2, NRG1, NTNG1, NTNG2, NTRK1, NTRK2, P2RX7, PACS1, PARP9, PC, PDE4B, PER2, PER3, PIK3CA, PIK3CB, PIK3CD, PIK3CG, PLEKHO1, POLG, POMC, PON1,
POU3F2, PREP, PRKCA, PRKCB, PRRT2, PVALB, RELN, RETN, RIMS1, RPS6KA2, S100A10, S100B, SCN2A, SERPINA1, SHANK2, SHANK3, SIRT1, SLC25A13, SLC5A3, SLC6A3, SLC6A4, SMCP, SNAP25, SP4, SRD5A1,
SRPK2, SSBP2, STAB1, STARD9, STK4, SULT2A1, SULT4A1, TAC1, TACR1, TBC1D9, TCN1, TENM4, TERT, THSD7A, TIMELESS, TLR2, TLR4, TNF, TNFSF10, TNFSF12, TNFSF12-TNFSF13, TP53, TPH2, TRANK1, TRPC3,
TRPM2, TSHB, ZC4H2, ZCCHC2, ZNF592

Set: Manic
Link: https://www.disgenet.org/browser/0/1/0/C0562457
